Organism: Homo sapiens
Source: Harmonizome dataset COMPARTMENTS Text-mining Protein Localization Evidence Scores
Set type: cellular component
Association: protein-cellular component associations from automated text-mining of biomedical literature
Measurement: association by text-mining

Genes (20):
- CDK8 (cyclin dependent kinase 8)
- MED12 (mediator complex subunit 12)
- SUPT7L (SPT7 like, STAGA complex subunit gamma)
- CCNC (cyclin C)
- CDK19 (cyclin dependent kinase 19)
- MED13 (mediator complex subunit 13)
- MED17 (mediator complex subunit 17)
- MED16 (mediator complex subunit 16)
- TRRAP (transformation/transcription domain associated protein)
- MED15 (mediator complex subunit 15)
- BAZ1A (bromodomain adjacent to zinc finger domain 1A)
- CDK11A (cyclin dependent kinase 11A)
- DHDH (dihydrodiol dehydrogenase)
- TPH1 (tryptophan hydroxylase 1)
- KAT2B (lysine acetyltransferase 2B)
- PF4 (platelet factor 4)
- SOX2 (SRY-box transcription factor 2)
- CCL3 (C-C motif chemokine ligand 3)
- NANOG (Nanog homeobox)
- TERT (telomerase reverse transcriptase)

Gene set: rna polymerase ii transcription factor complex
A transcription factor complex that acts at promoters of genes transcribed by RNA polymerase II. (Gene Ontology, GO_0090575)
